Organism: Homo sapiens
Source: miEAA, NPInter mature

microRNAs (24):
- hsa-miR-6893-3p
- hsa-miR-497-3p
- hsa-miR-375-3p
- hsa-miR-3163
- hsa-miR-5688
- hsa-miR-217-5p
- hsa-miR-1271-3p
- hsa-miR-589-3p
- hsa-miR-3666
- hsa-miR-491-3p
- hsa-miR-3143
- hsa-miR-323a-3p
- hsa-miR-130a-3p
- hsa-miR-495-3p
- hsa-miR-370-3p
- hsa-miR-182-3p
- hsa-miR-891b
- hsa-miR-145-3p
- hsa-miR-96-5p
- hsa-miR-494-3p
- hsa-miR-154-3p
- hsa-miR-5195-3p
- hsa-miR-513c-5p
- hsa-miR-513b-5p

microRNA set: ZCCHC11
